Transcription factor: CUL4A (cullin 4A)
Organism: Homo sapiens
Source: TFLink, small- and large-scale evidence (part 1 of 2)

Targets (6356):
A1BG, A2ML1, AAAS, AACS, AADACL3, AAMDC, AAMP, AANAT, AARD, AARS1, AARS2, AARSD1, AATF, ABAT, ABCA13, ABCA2, ABCA4, ABCA7, ABCA8, ABCB6, ABCB9, ABCC1, ABCC10, ABCC11, ABCC12,
ABCC3, ABCC5, ABCC6, ABCC8, ABCD4, ABCF1, ABCG1, ABCG2, ABHD1, ABHD12, ABHD14B, ABHD16A, ABHD17A, ABHD2, ABHD6, ABI3, ABR, ABRA, ABTB1, ACAA1, ACAA2, ACAD11, ACADM, ACAP1, ACAP2,
ACE, ACHE, ACKR1, ACKR2, ACKR5, ACO2, ACOT11, ACOT7, ACOX1, ACOX2, ACP1, ACP2, ACP4, ACP5, ACP7, ACR, ACRV1, ACSBG1, ACSBG2, ACSF2, ACSF3, ACSL3, ACSL6, ACSS1, ACSS2,
ACSS3, ACTB, ACTG1, ACTL6A, ACTMAP, ACTN1, ACTN4, ACTR1B, ACTR3, ACTR8, ACVR1, ACVR1B, ACVR2B, ACVRL1, ACY1, ADAM15, ADAM23, ADAM8, ADAMTS1, ADAMTS10, ADAMTS13, ADAMTS2, ADAMTS4, ADAMTS5, ADAMTS6,
ADAMTS7, ADAMTS9, ADAMTSL2, ADAMTSL3, ADAMTSL5, ADAP1, ADARB1, ADCK2, ADCY2, ADCY3, ADCY4, ADCY5, ADCY6, ADCY7, ADCY8, ADCYAP1, ADCYAP1R1, ADD3, ADGRB1, ADGRB2, ADGRD1, ADGRD2, ADGRG1, ADGRG3, ADGRG5,
ADGRG7, ADGRL1, ADGRL3, ADISSP, ADK, ADM5, ADNP2, ADORA1, ADORA2A, ADORA2B, ADORA3, ADRA1A, ADRM1, ADSS1, ADTRP, AEBP1, AFAP1L2, AFF1, AFF3, AFMID, AFTPH, AGAP1, AGAP2, AGAP3, AGBL2,
AGFG2, AGK, AGO2, AGPAT1, AGPAT3, AGPAT5, AGRN, AGRP, AGTRAP, AGXT, AGXT2, AHCY, AHDC1, AHNAK, AHNAK2, AHRR, AHSA1, AHSA2P, AIF1, AIFM2, AIFM3, AIG1, AIMP1, AIP, AJAP1,
AJUBA, AK1, AK2, AK4, AK5, AK8, AKAIN1, AKAP1, AKAP13, AKAP5, AKAP8, AKNA, AKR1A1, AKR1C2, AKT1, AKT2, ALAD, ALCAM, ALDH1A2, ALDH1B1, ALDH1L1, ALDH3A1, ALDH3B1, ALDH3B2, ALDH6A1,
ALDOA, ALG10B, ALKBH1, ALKBH3, ALKBH7, ALKBH8, ALOX5, ALOXE3, ALPG, ALPP, ALS2CL, AMBP, AMDHD2, AMHR2, AMIGO2, AMMECR1L, AMN, AMPD2, AMPD3, AMPH, AMT, AMZ1, ANAPC15, ANAPC16, ANAPC5,
ANGPT4, ANGPTL6, ANGPTL8, ANK1, ANK2, ANK3, ANKDD1A, ANKFN1, ANKHD1, ANKHD1-EIF4EBP3, ANKIB1, ANKMY1, ANKMY2, ANKRD11, ANKRD13B, ANKRD13C-DT, ANKRD13D, ANKRD17, ANKRD23, ANKRD28, ANKRD33, ANKRD40CL, ANKRD46, ANKRD53, ANKRD61,
ANKS1A, ANKS3, ANKZF1, ANLN, ANO1, ANO10, ANO2, ANO4, ANO7, ANO9, ANP32A, ANPEP, ANTKMT, ANTXR1, ANTXR2, ANTXRL, ANXA11, ANXA13, ANXA4, AOAH, AOC1, AOC3, AOX1, AP1G2, AP2A1,
AP2A2, AP2B1, AP2M1, AP2S1, AP3B2, AP3M1, AP3S2, AP4M1, AP5S1, AP5Z1, APBB1, APBB2, APC, APC2, APCS, APEH, APIP, APLNR, APLP1, APOA2, APOA4, APOC1, APOC2, APOC4, APOE,
APOL1, APOL3, APOL4, APOLD1, APOM, APP, APPBP2, APPL2, APRT, AQP1, AQP3, AQP5, AQP6, AQP7, ARAF, ARAP1, ARAP3, ARF3, ARF4, ARF5, ARFGAP1, ARFGEF2, ARHGAP17, ARHGAP19, ARHGAP21,
ARHGAP22, ARHGAP23, ARHGAP25, ARHGAP26, ARHGAP27, ARHGAP28, ARHGAP31, ARHGAP33, ARHGAP35, ARHGAP39, ARHGAP4, ARHGAP44, ARHGAP5, ARHGAP8, ARHGAP9, ARHGDIA, ARHGDIB, ARHGEF1, ARHGEF10, ARHGEF10L, ARHGEF15, ARHGEF16, ARHGEF17, ARHGEF2, ARHGEF25,
ARHGEF3, ARHGEF39, ARHGEF4, ARHGEF40, ARHGEF7, ARHGEF9, ARID1A, ARID3B, ARID3C, ARID5A, ARL15, ARL2, ARL2BP, ARL5B, ARL5C, ARL6, ARL6IP6, ARL8A, ARMC3, ARMC6, ARMC9, ARMCX2, ARMCX4, ARMCX6, ARMH1,
ARNT2, ARPC1B, ARPC2, ARPC4, ARPC4-TTLL3, ARPC5L, ARPIN, ARPIN-AP3S2, ARPP21, ARR3, ARRB1, ARRB2, ARSA, ARSG, ARSK, ARTN, ARVCF, ASAH1, ASAP1, ASAP3, ASB1, ASB10, ASB18, ASB2, ASCC1,
ASCC2, ASCL1, ASGR2, ASIC1, ASIC2, ASIC4, ASIP, ASL, ASPDH, ASPHD1, ASPHD2, ASPSCR1, ASRGL1, ASS1, ASTL, ASTN2, ATAD2, ATAD2B, ATCAY, ATE1, ATF2, ATF5, ATF6B, ATF7, ATF7-NPFF,
ATF7IP2, ATG13, ATG16L2, ATG2A, ATG4C, ATG7, ATG9A, ATG9B, ATL2, ATM, ATN1, ATOH1, ATOH8, ATOSB, ATOX1, ATP10B, ATP10D, ATP11A, ATP13A1, ATP13A2, ATP1A1, ATP1A2, ATP1A3, ATP1B2, ATP2A1,
ATP2A2, ATP2A3, ATP2B2, ATP2B3, ATP2C2, ATP4A, ATP4B, ATP5F1A, ATP5F1C, ATP5MC1, ATP5MC2, ATP5MC3, ATP5PD, ATP5PF, ATP5PO, ATP6AP1, ATP6V0A1, ATP6V0A4, ATP6V0B, ATP6V0C, ATP6V0E1, ATP6V1B1, ATP6V1C2, ATP6V1E2, ATP7B,
ATP8B2, ATP8B3, ATP8B4, ATP9A, ATP9B, ATRAID, ATXN2, ATXN2L, ATXN7, ATXN7L1, ATXN7L2, AUP1, AURKB, AURKC, AUTS2, AVIL, AVPR2, AXDND1, AXIN2, AXL, AZGP1, AZIN2, AZU1, B3GAT3, B3GNT2,
B3GNT8, B3GNT9, B4GALNT1, B4GALNT2, B4GALNT3, B4GALT1, B4GALT2, B4GALT3, B4GALT7, BAALC, BABAM2, BACE1, BACE2, BAG1, BAG2, BAG6, BAHCC1, BAHD1, BAIAP2, BAIAP2L1, BAIAP3, BANP, BAP1, BARX1, BASP1,
BATF2, BAZ2A, BBC3, BBOF1, BBS1, BBS12, BBS9, BBX, BCAM, BCAN, BCAP31, BCAR1, BCAR3, BCAS1, BCAS3, BCAS4, BCAT1, BCKDHA, BCKDK, BCL2L12, BCL3, BCL6B, BCL7B, BCL7C, BCL9,
BCLAF1, BCORL1, BCR, BCS1L, BDH1, BDNF, BDP1, BEAN1, BEGAIN, BEND5, BEND6, BEND7, BEST2, BFAR, BGLAP, BGN, BHLHA15, BHLHE40, BHLHE41, BICC1, BICD1, BICDL1, BICDL2, BICRA, BICRAL,
BIN3, BIRC7, BKGD, BLCAP, BLOC1S2, BLOC1S3, BLTP2, BLTP3B, BLVRA, BLVRB, BLZF1, BMAL2, BMI1, BMP1, BMP3, BMP4, BMP7, BMS1, BNIPL, BOC, BOD1, BOLA1, BOLA3, BOP1, BPGM,
BPI, BPIFA2, BPIFB2, BPIFB4, BRAT1, BRD1, BRD2, BRD3, BRD3OS, BRD4, BRD9, BRI3, BRIP1, BRPF1, BRPF3, BRSK1, BRSK2, BSCL2, BSDC1, BSX, BTBD16, BTBD19, BTBD2, BTBD9, BTD,
BTLA, BUB3, BUD31, BYSL, BZW1, C10orf67, C10orf90, C11orf52, C12orf57, C12orf76, C14orf39, C15orf40, C17orf107, C17orf58, C17orf67, C17orf75, C18orf63, C19orf12, C19orf18, C19orf38, C19orf47, C19orf53, C19orf81, C19orf85, C1GALT1,
C1orf167, C1orf210, C1orf216, C1orf226, C1orf56, C1orf94, C1QA, C1QL2, C1QTNF1, C1QTNF12, C1QTNF2, C1QTNF4, C1QTNF6, C1R, C1RL, C1S, C2, C20orf144, C20orf204, C21orf58, C22orf23, C22orf39, C2CD2, C2orf15, C2orf76,
C2orf80, C2orf81, C2orf92, C3, C3orf18, C3orf49, C3orf52, C3orf62, C3orf70, C5orf46, C5orf47, C5orf63, C6orf136, C6orf15, C6orf62, C8G, C8orf33, C8orf34, C8orf44, C8orf58, C8orf74, C9orf152, C9orf72, CA1, CA11,
CA14, CA4, CA5A, CA5B, CA9, CABIN1, CABP1, CABP2, CABP4, CABP5, CABP7, CABYR, CACNA1A, CACNA1C, CACNA1D, CACNA1E, CACNA1F, CACNA1H, CACNA1S, CACNA2D4, CACNB1, CACNB2, CACNB3, CACNB4, CACNG1,
CACNG5, CACTIN, CACUL1, CACYBP, CAD, CADM1, CADM2, CADM4, CADPS, CALB1, CALB2, CALCA, CALCB, CALCOCO1, CALCOCO2, CALCR, CALHM1, CALM1, CALM2, CALM3, CALML4, CALN1, CALU, CAMK1, CAMK2B,
CAMK2D, CAMK2G, CAMK2N2, CAMKK1, CAMKK2, CAMKMT, CAMSAP1, CAMSAP3, CAMTA2, CANT1, CANX, CAP1, CAP2, CAPG, CAPN1, CAPN10, CAPN11, CAPN12, CAPN13, CAPN3, CAPNS1, CAPRIN2, CARD10, CARD11, CARD14,
CARD19, CARHSP1, CARM1, CARMIL2, CARMIL3, CARS1, CARS2, CASKIN1, CASKIN2, CASP8, CASP9, CASTOR1, CASTOR3P, CASZ1, CATSPER4, CATSPERG, CATSPERH, CATSPERZ, CAV1, CAVIN3, CBARP, CBFA2T3, CBLB, CBLN2, CBLN3,
CBX4, CBX7, CBY1, CC2D1A, CC2D1B, CC2D2A, CCAR2, CCBE1, CCDC112, CCDC12, CCDC120, CCDC121, CCDC137, CCDC140, CCDC142, CCDC148, CCDC154, CCDC157, CCDC159, CCDC171, CCDC18, CCDC180, CCDC181, CCDC183, CCDC187,
CCDC194, CCDC200, CCDC28A, CCDC28A-AS1, CCDC28B, CCDC33, CCDC40, CCDC42, CCDC43, CCDC51, CCDC57, CCDC61, CCDC69, CCDC71, CCDC77, CCDC8, CCDC80, CCDC82, CCDC85B, CCDC85C, CCDC88A, CCDC88B, CCDC88C, CCDC91, CCDC93,
CCDC97, CCDC9B, CCER2, CCHCR1, CCIN, CCKBR, CCL1, CCL16, CCL19, CCL2, CCL22, CCL28, CCL3L1, CCM2L, CCN5, CCN6, CCNB1, CCND2, CCND3, CCNDBP1, CCNE1, CCNL2, CCNP, CCNY, CCP110,
CCR10, CCR7, CCSER1, CCT3, CCT5, CCT7, CD101, CD151, CD163L1, CD164L2, CD19, CD1B, CD1D, CD22, CD247, CD27, CD276, CD300C, CD300LD, CD300LF, CD33, CD37, CD4, CD44, CD47,
CD55, CD58, CD6, CD63, CD68, CD72, CD74, CD79B, CD82, CD86, CD8A, CD9, CD93, CDC14A, CDC16, CDC25B, CDC37, CDC42BPB, CDC42EP3, CDC42EP4, CDC42EP5, CDC50A, CDC6, CDC7, CDCA2,
CDCA3, CDCA4, CDCA5, CDCA7, CDH1, CDH11, CDH13, CDH15, CDH18, CDH22, CDH23, CDH3, CDH4, CDH8, CDHR1, CDHR3, CDHR4, CDHR5, CDIP1, CDIPT, CDK10, CDK12, CDK13, CDK16, CDK18,
CDK19, CDK3, CDK5, CDK5R1, CDK5RAP2, CDK5RAP3, CDK6, CDKL1, CDKL2, CDKN1C, CDKN2A, CDNF, CDRT4, CDV3, CEACAM16, CEACAM19, CEACAM20, CEACAM3, CEACAM4, CEACAM5, CECR2, CEL, CELA3A, CELA3B, CELF1,
CELF2, CELF3, CELF4, CELF6, CELSR1, CELSR2, CELSR3, CEMP1, CEND1, CENPC, CENPE, CENPM, CENPO, CENPT, CEP131, CEP162, CEP192, CEP250, CEP290, CEP41, CEP43, CEP57, CEP63, CEP68, CEP72,
CEP89, CEP95, CERCAM, CERKL, CERS2, CERS4, CERS5, CERT1, CES1, CES2, CES3, CES4A, CFAP100, CFAP144, CFAP157, CFAP20DC, CFAP36, CFAP44, CFAP45, CFAP46, CFAP57, CFAP73, CFAP77, CFAP91, CFAP92,
CFAP97D1, CFAP99, CFB, CFP, CFTR, CGB7, CGGBP1, CGN, CGNL1, CGREF1, CHAD, CHAMP1, CHAT, CHCHD10, CHCHD7, CHCT1, CHD3, CHD4, CHD5, CHD7, CHD8, CHDH, CHEK2, CHFR, CHGA,
CHI3L1, CHI3L2, CHIT1, CHKA, CHKB, CHKB-CPT1B, CHLSN, CHM, CHML, CHMP2A, CHMP5, CHN2, CHPT1, CHRAC1, CHRD, CHRDL2, CHRM1, CHRM3, CHRM4, CHRNA1, CHRNA10, CHRNA4, CHRNA5, CHRNA7, CHRNA9,
CHRNB1, CHST1, CHST8, CHSY1, CHSY3, CHTF18, CHTF8, CHUK, CIART, CIB2, CIC, CIDEA, CIITA, CILP, CILP2, CIMAP1B, CIMAP1D, CIMIP1, CIMIP2B, CIMIP2C, CIMIP4, CIMIP6, CIPC, CIRBP, CISD3,
CIZ1, CKAP5, CKMT1A, CKS1B, CLASP1, CLASRP, CLC, CLCF1, CLCN1, CLCN2, CLCN7, CLDN14, CLDN15, CLDN25, CLDN4, CLDN5, CLDN6, CLDN7, CLEC11A, CLEC16A, CLEC20A, CLEC3B, CLEC4F, CLEC4G, CLIC1,
CLIC3, CLIC5, CLIP1, CLIP2, CLIP3, CLK2, CLK3, CLMN, CLN3, CLN8, CLNS1A, CLPB, CLPS, CLPTM1, CLPTM1L, CLSTN1, CLSTN3, CLTB, CLTCL1, CLU, CLUH, CLUL1, CMBL, CMC1, CMIP,
CMKLR1, CMTM1, CMTM2, CMTM3, CNDP2, CNFN, CNGA2, CNGA4, CNGB1, CNIH1, CNIH2, CNIH3, CNKSR1, CNN1, CNNM3, CNOT12, CNOT3, CNOT4, CNOT6, CNOT6L, CNOT8, CNOT9, CNP, CNPY2, CNTD1,
CNTN2, CNTN5, CNTNAP1, CNTNAP4, CNTROB, COA1, COA4, COA6, COASY, COG8, COL11A2, COL14A1, COL15A1, COL16A1, COL17A1, COL18A1, COL1A1, COL1A2, COL20A1, COL22A1, COL24A1, COL27A1, COL2A1, COL4A3, COL4A4,
COL5A1, COL5A3, COL6A1, COL7A1, COL8A1, COL8A2, COL9A1, COL9A2, COLGALT1, COLGALT2, COMMD10, COMMD4, COMMD7, COMP, COMT, COMTD1, COPA, COPE, COPG1, COPS3, COPS5, COPS7A, COPS9, COPZ1, COPZ2,
COQ10A, COQ4, COQ6, COQ8B, COQ9, CORO1A, CORO1B, CORO1C, CORO2B, CORO6, CORO7, CORO7-PAM16, COTL1, COX11, COX17, COX4I1, COX6B2, COX6C, COX8C, COXFA4, COXFA4L2, CPA1, CPAMD8, CPAP, CPEB1,
CPEB4, CPLANE1, CPLX1, CPN2, CPNE1, CPNE4, CPNE6, CPNE7, CPNE8, CPOX, CPSF1, CPSF4, CPT1A, CPT1B, CPT1C, CPVL, CRABP1, CRACR2B, CRAT, CRB2, CRB3, CREB1, CREB3, CREB3L1, CREB3L3,
CREB5, CREBBP, CREBZF, CRELD1, CREM, CRHR1, CRHR2, CRIP2, CRISPLD2, CRLF1, CRMP1, CRNKL1, CROCC, CRTAC1, CRTAM, CRTC1, CRTC2, CRTC3, CRX, CRY2, CRYAB, CRYBB1, CRYBB3, CRYBG2, CRYGA,
CRYGN, CRYM, CRYZL1, CS, CSF1R, CSF2RA, CSF3R, CSGALNACT1, CSGALNACT2, CSH2, CSHL1, CSK, CSMD2, CSNK1D, CSNK1E, CSNK1G2, CSNK2A1, CSNK2A2, CSPP1, CSRNP1, CST1, CST2, CST3, CST4, CST5,
CST9, CSTF1, CTBP1, CTC1, CTCFL, CTDP1, CTDSP1, CTDSPL, CTDSPL2, CTF1, CTH, CTIF, CTNNA2, CTNNBIP1, CTNND1, CTNND2, CTNS, CTRB2, CTSA, CTSB, CTSC, CTSD, CTSE, CTSF, CTSH,
CTTN, CTTNBP2, CTTNBP2NL, CTU1, CUEDC1, CUL3, CUL4A, CUL9, CUTA, CUZD1, CX3CL1, CX3CR1, CXCL16, CXCL17, CXCL5, CXCL6, CXCR2, CXCR4, CXXC1, CXXC4, CXXC5, CYB561, CYB561A3, CYB5A, CYB5R3,
CYBA, CYBC1, CYBRD1, CYC1, CYFIP1, CYFIP2, CYGB, CYP11A1, CYP11B1, CYP24A1, CYP27B1, CYP2A13, CYP2A7, CYP2B6, CYP2D7, CYP2E1, CYP2F1, CYP2S1, CYP39A1, CYP3A5, CYP3A7, CYP46A1, CYP4B1, CYP4F3, CYRIA,
CYRIB, CYSTM1, CYTH1, CYTH2, CYTH3, D2HGDH, DAAM1, DAAM2, DAB2IP, DAGLB, DAO, DAP, DAPK1, DAPK2, DAPK3, DAXX, DBI, DBN1, DBNDD2, DCAF12, DCAF15, DCAF4, DCAF5, DCAF6, DCAF8,
DCAKD, DCBLD1, DCC, DCDC2C, DCHS1, DCLK3, DCLRE1A, DCP1B, DCST1, DCST2, DCSTAMP, DCTN1, DCTN2, DCTN3, DCTN6, DCTPP1, DCUN1D4, DDAH2, DDB1, DDB2, DDC, DDIAS, DDIT4, DDIT4L, DDN,
DDOST, DDR1, DDRGK1, DDX1, DDX11, DDX23, DDX25, DDX27, DDX28, DDX31, DDX39A, DDX39B, DDX41, DDX47, DDX49, DDX5, DDX51, DDX52, DDX54, DDX55, DDX56, DDX59, DDX6, DEAF1, DEDD,
DEF8, DEFA6, DEFB118, DEFB124, DELE1, DENND1A, DENND2B, DENND2D, DENND3, DENND4A, DENND4B, DENND6B, DERL1, DERL3, DERPC, DES, DESI1, DET1, DGAT1, DGCR2, DGCR8, DGKA, DGKB, DGKD, DGKE,
DGKG, DGKQ, DGKZ, DGLUCY, DHCR7, DHDDS, DHPS, DHRS1, DHRS11, DHRS13, DHRS2, DHRS4L2, DHRS7B, DHX30, DHX34, DHX36, DHX37, DHX40, DHX58, DIABLO, DICER1, DIDO1, DIP2A, DIP2C, DIPK2A,
DIRAS3, DISC1, DKFZp313A047, DKK2, DKK3, DKKL1, DLAT, DLEC1, DLG4, DLG5, DLGAP1, DLGAP4, DLK2, DLL3, DLX1, DLX3, DLX5, DMAC2, DMAC2L, DMAP1, DMKN, DMPK, DMRTC2, DMTN, DMWD,
DNAAF10, DNAAF2, DNAAF3, DNAAF5, DNAH1, DNAH10, DNAH12, DNAH17, DNAH2, DNAI1, DNAI2, DNAJB11, DNAJB12, DNAJB13, DNAJB14, DNAJB2, DNAJB4, DNAJB5, DNAJB8, DNAJC13, DNAJC17, DNAJC22, DNAJC5G, DNASE1, DNASE1L1,
DNASE1L3, DNHD1, DNM1, DNM2, DNM3, DNMT1, DNMT3A, DNMT3B, DNMT3L, DNPEP, DNTTIP1, DOC2A, DOCK10, DOCK6, DOK2, DOK4, DOK7, DOLPP1, DOP1B, DOT1L, DPAGT1, DPCD, DPEP1, DPEP2, DPF1,
DPF2, DPF3, DPM3, DPP10, DPP3, DPP6, DPP7, DPP9, DPPA4, DPYS, DPYSL2, DQX1, DRC10, DRC11, DRC3, DRC5, DRC9, DRD2, DRG1, DRG2, DROSHA, DSCAML1, DSCC1, DSE, DST,
DTD1, DTL, DTNA, DTNB, DTX1, DTX3, DUOX1, DUOX2, DUS2, DUS3L, DUSP11, DUSP15, DUSP29, DUSP3, DUSP9, DVL1, DVL3, DYDC1, DYDC2, DYNC1H1, DYNC1I2, DYNC1LI1, DYNC1LI2, DYNC2I1, DYNLL1,
DYRK1B, DYRK4, DYSF, DZIP1, E2F3, E4F1, EAPP, EBAG9, EBF1, EBF4, EBNA1BP2, ECE1, ECH1, ECHDC2, ECM1, ECT2, EDC3, EDC4, EDDM13, EDDM3A, EED, EEF1A2, EEF1AKMT3, EEF1D, EEIG1,
EEPD1, EFEMP2, EFHC1, EFNA1, EFNA3, EFNA5, EFNB1, EFR3A, EFR3B, EFTUD2, EGF, EGFL8, EGFLAM, EGFR, EGLN2, EGR2, EHBP1, EHBP1L1, EHD1, EHD2, EHF, EHMT1, EIF1B, EIF2A, EIF2B3,
EIF2B4, EIF2S1, EIF3B, EIF3D, EIF3H, EIF3I, EIF3L, EIF4A1, EIF4E3, EIF4EBP1, EIF4G1, EIF4G3, EIF5A, EIF6, EIPR1, ELAPOR1, ELAPOR2, ELF3, ELFN1, ELFN2, ELK1, ELL, ELL3, ELMO1, ELMO2,
ELMO3, ELOA3DP, ELOVL1, ELP3, EMC1, EMC8, EMC9, EME1, EMID1, EMILIN1, EMILIN2, EMILIN3, EML1, EML2, EML3, EML4, EMP1, EMP3, EMSY, EMX1, EMX2, EN1, ENC1, ENDOU, ENG,
ENGASE, ENKD1, ENO1, ENO2, ENO3, ENOPH1, ENOSF1, ENPEP, ENPP3, ENSA, ENTPD6, ENTR1, ENTREP2, ENTREP3, ENY2, EOLA1, EP300, EP400, EPAS1, EPB41L1, EPB41L3, EPB41L4A, EPB42, EPC1, EPDR1,
EPHA1, EPHA10, EPHA5, EPHB1, EPHB3, EPHB4, EPHB6, EPHX2, EPM2A, EPM2AIP1, EPN1, EPN2, EPN3, EPOR, EPPK1, EPS15L1, EPS8, EPS8L1, EPS8L2, EPS8L3, EPX, ERAL1, ERAS, ERBB2, ERBB3,
ERBB4, ERC2, ERCC2, ERCC6, ERCC8, ERF, ERGIC1, ERGIC3, ERI3, ERICH5, ERICH6B, ERLIN2, ERMAP, ERMARD, ERN1, ERN2, ERRFI1, ERV3-1, ERVK3-1, ESAM, ESPN, ESPNL, ESRP2, ESRRA, ESRRB,
ESYT1, ETAA1, ETFB, ETNK2, ETV1, ETV4, ETV7, EVC, EVC2, EVI5L, EVL, EVPL, EVX1, EXD2, EXD3, EXO5, EXOC1L, EXOC2, EXOC3, EXOC6B, EXOC7, EXOSC2, EXOSC4, EXOSC7, EXPH5,
EXT1, EXT2, EXTL1, EXTL2, EXTL3, EYA3, F11R, F2, F7, FAAP100, FAAP24, FABP6, FADD, FADS1, FADS2, FADS3, FAF2, FAIM2, FAM107B, FAM110A, FAM110B, FAM131A, FAM131B, FAM133A, FAM135B,
FAM13A, FAM13C, FAM151A, FAM167A, FAM167B, FAM170B, FAM174B, FAM178B, FAM184B, FAM186B, FAM193B, FAM20A, FAM20C, FAM216A, FAM219A, FAM220A, FAM221A, FAM221B, FAM222B, FAM228B, FAM229A, FAM234A, FAM237B, FAM241A, FAM241B,
FAM3D, FAM47E, FAM50A, FAM53C, FAM76B, FAM81A, FAM89A, FAM90A1, FAM91A1, FANCA, FANCD2, FANCM, FAP, FARP1, FARP2, FASTKD2, FASTKD4, FAXC, FAXDC2, FBF1, FBH1, FBL, FBLIM1, FBLN1, FBLN2,
FBLN5, FBLN7, FBN2, FBP1, FBRS, FBRSL1, FBXL14, FBXL15, FBXL16, FBXL18, FBXL19, FBXL6, FBXL7, FBXO11, FBXO17, FBXO21, FBXO24, FBXO27, FBXO3, FBXO32, FBXO41, FBXO45, FBXO9, FBXW4, FBXW5,
FCGRT, FCHSD2, FCN3, FCRL2, FCRL3, FDPS, FDXR, FER1L5, FERMT2, FERMT3, FES, FEV, FEZ2, FFAR1, FFAR2, FGD1, FGD3, FGD5, FGF11, FGF17, FGF21, FGF22, FGF3, FGF6, FGFR1,
FGFR2, FGFR4, FGGY, FGR, FH, FHAD1, FHIP1B, FHIP2B, FHL3, FIBCD1, FIBP, FIG4, FIMP1, FIP1L1, FITM2, FIZ1, FJX1, FKBP11, FKBP15, FKBP1A, FKBP3, FKBP4, FKBP5, FKBP6, FKBP8,
FKBPL, FKRP, FLAD1, FLCN, FLI1, FLII, FLNA, FLNB, FLOT2, FLRT1, FLT3LG, FLYWCH1, FLYWCH2, FMNL1, FN3KRP, FNBP4, FNDC5, FNDC8, FNIP1, FNTB, FOLR1, FOS, FOSL2, FOXA2, FOXE3,
FOXJ1, FOXL2, FOXL2NB, FOXN1, FOXN3, FOXO1, FOXP3, FOXP4, FREM1, FRMPD1, FRS3, FSCN1, FSCN2, FSCN3, FSD1, FSD1L, FSIP2, FST, FSTL1, FSTL5, FTCD, FTL, FTO, FTSJ1, FTSJ3,
FUBP1, FUBP3, FUCA1, FURIN, FUS, FUT1, FUT2, FUT3, FUT5, FUT6, FUZ, FXR2, FXYD1, FXYD2, FXYD3, FXYD5, FXYD6, FYB2, FYCO1, FYN, FYTTD1, FZD4, FZD6, G3BP2, GAA,
GABARAPL2, GABBR1, GABBR2, GABPA, GABRA1, GABRA2, GABRA5, GABRA6, GABRB1, GABRB2, GABRE, GABRG3, GABRP, GABRR2, GAD1, GAK, GAL3ST1, GAL3ST4, GALNS, GALNT10, GALNT15, GALNT16, GALNT5, GALNTL6, GALP,
GALR3, GAMT, GANAB, GAP43, GAPDH, GAPDHS, GAR1, GAREM1, GARIN3, GARIN5A, GARIN6, GARNL3, GAS2L2, GAST, GATA1, GATA2, GATA3, GATA6, GATAD2B, GATB, GATC, GBA1, GBA2, GBF1, GCC2,
GCFC2, GCGR, GCK, GCKR, GCNA, GCSAM, GCSH, GDAP1, GDF11, GDF2, GDF5, GDF5-AS1, GDF6, GDI1, GDI2, GDNF, GDPD2, GDPD3, GDPD4, GDPD5, GEMIN6, GET1, GET3, GET4, GFAP,
GFI1, GFI1B, GFOD1, GFOD2, GFRA4, GFUS, GFY, GGA1, GGA3, GGACT, GGCT, GGCX, GGN, GGNBP2, GGT5, GH1, GH2, GHRHR, GHRL, GHSR, GID4, GIGYF1, GIGYF2, GIPC2, GIPR,
GJA1, GJA4, GJB1, GJC1, GLB1L, GLCCI1, GLCE, GLI1, GLI2, GLI3, GLI4, GLMP, GLP1R, GLP2R, GLRA1, GLS2, GLUL, GLYR1, GM2A, GMEB2, GMFG, GMIP, GML, GMPPA, GMPR2,
GNA11, GNA14, GNAI2, GNAL, GNAO1, GNAQ, GNAS, GNAT1, GNB1, GNB3, GNE, GNG3, GNG5, GNG8, GNL1, GNL3L, GNLY, GNRH2, GOLGA1, GOLGA2, GOLGA3, GOLGA7, GOLGA7B, GOLT1A, GON4L,
GOSR1, GOT1, GP1BA, GP1BB, GP2, GPAA1, GPANK1, GPBAR1, GPBP1, GPBP1L1, GPC1, GPC2, GPHA2, GPHN, GPI, GPIHBP1, GPN2, GPN3, GPNMB, GPR108, GPR137, GPR142, GPR146, GPR157, GPR162,
GPR17, GPR21, GPR26, GPR35, GPR4, GPR78, GPRASP1, GPRASP3, GPRC5A, GPRC5C, GPRIN2, GPS1, GPSM1, GPSM2, GPT2, GPX2, GPX3, GRAMD1A, GRAMD1B, GRAMD2A, GRAMD4, GRAP2, GRB10, GRB2, GRB7,
GREB1, GRHPR, GRIA1, GRIA3, GRID2IP, GRIFIN, GRIK3, GRIK4, GRIK5, GRIN2A, GRIN2B, GRIN2D, GRIN3B, GRINA, GRIP2, GRIPAP1, GRK2, GRK4, GRK5, GRM2, GRM4, GRM6, GRM7, GRM8, GRN,
GRSF1, GSC, GSDMA, GSDMB, GSDMD, GSDME, GSE1, GSK3A, GSN, GSTM2, GSTO2, GSTP1, GSTZ1, GSX2, GTF2E1, GTF2F2, GTF2H4, GTF2IRD1, GTF3C1, GTF3C2, GTF3C5, GTPBP1, GTPBP3, GTSF1L, GUCA1A,
GUCD1, GUCY1A2, GUK1, GUSB, GYS1, GZF1, H2AC1, H2BC1, H3-3A, H3-5, H4C1, HAAO, HABP2, HABP4, HACL1, HADHA, HADHB, HAGH, HAPLN2, HAPLN4, HAS1, HAS2, HAUS3, HAUS4, HAUS5,
HAUS7, HAUS8, HAX1, HBEGF, HBP1, HCK, HCLS1, HCN3, HDAC1, HDAC10, HDAC11, HDAC3, HDAC4, HDAC5, HDAC6, HDAC7, HDGF, HDGFL2, HDHD2, HDHD3, HDLBP, HEATR3, HEBP1, HECTD3, HECW1,
HEG1, HENMT1, HERC1, HERC2, HERC3, HERPUD1, HEXA, HEXD, HFE, HGFAC, HGS, HHAT, HHATL, HHEX, HHIPL1, HHIPL2, HIBADH, HIBCH, HIC1, HIF1AN, HIF3A, HIGD1B, HIKESHI, HINFP, HIP1R,
HIPK4, HIRA, HK3, HKDC1, HLA-B, HLA-DMA, HLA-DMB, HLA-DOA, HLA-DPA1, HLA-G, HLX, HM13, HMBOX1, HMBS, HMCN2, HMG20B, HMGB1, HMGCR, HMGN2, HMGXB3, HMOX1, HNF1A, HNRNPD, HNRNPDL, HNRNPF,
HNRNPK, HNRNPL, HNRNPUL1, HOGA1, HOOK1, HOOK2, HOPX, HOXA10, HOXA11, HOXA13, HOXA2, HOXA5, HOXA6, HOXA7, HOXA9, HOXB1, HOXB2, HOXB3, HOXB6, HOXB9, HOXC6, HOXD8, HP, HPCA, HPCAL1,
HPCAL4, HPN, HPS4, HPS5, HPSE, HPX, HR, HRC, HRH1, HRH2, HRH3, HRK, HS2ST1, HS3ST2, HS3ST5, HSCB, HSD17B1, HSD17B14, HSD17B2, HSD17B3, HSD17B8, HSF1, HSF4, HSP90AB1, HSPA1A,
HSPA1B, HSPA2, HSPA5, HSPA8, HSPBP1, HSPE1, HSPG2, HTD2, HTR1A, HTR3B, HTRA2, HTT, HUNK, HUS1, HVCN1, HYAL2, HYAL3, HYDIN, HYI, HYOU1, IARS1, IBA57, ICA1, ICAM2, ICAM5,
ID4, IDH1, IDH3B, IDH3G, IER2, IER3, IFFO1, IFI27, IFITM10, IFITM2, IFITM5, IFNAR1, IFNAR2, IFRD2, IFT122, IFT172, IFT25, IFT27, IFT38, IFT54, IFT88, IGDCC3, IGDCC4, IGF2BP1, IGF2BP3,
IGF2R, IGFBP5, IGFBP6, IGFL2, IGFLR1, IGHD3-10, IGHD3-9, IGHD6-19, IGKC, IGKV1OR2-108, IGLC1, IGLC7, IGLJ6, IGLL5, IGLON5, IGLV1-47, IGLV10-54, IGLV2-18, IGLV3-1, IGLV3-10, IGLV3-12, IGLV3-16, IGLV3-21, IGLV3-22, IGLV4-3,
IGLV7-46, IGSF22, IGSF23, IGSF8, IGSF9, IGSF9B, IKBKB, IKZF4, IL10, IL10RB, IL11, IL11RA, IL12A, IL12B, IL12RB1, IL15RA, IL16, IL17A, IL17B, IL17C, IL17RA, IL17RC, IL17RE, IL17REL, IL18BP,
IL1R1, IL23A, IL27RA, IL2RB, IL2RG, IL3, IL32, IL34, IL40, IL4I1, IL4R, IL7, IL9R, ILF3, IMMP1L, IMP3, IMP4, IMPDH1, INAVA, INCENP, INF2, ING1, ING4, INHA, INHBC,
INHBE, INKA2, INMT, INO80, INO80E, INPP5D, INPP5F, INPP5J, INPP5K, INPPL1, INTS1, INTS11, INTS15, INTS3, INTS7, INTS9, IPO13, IPO4, IPO8, IQANK1, IQCB1, IQCE, IQCF3, IQCF5, IQCF6,
IQCK, IQGAP2, IQSEC1, IQSEC2, IQSEC3, IQUB, IRAG1, IRAK1, IRF2, IRF3, IRF7, IRF9, IRGQ, IRX4, IRX5, ISG20L2, ISL2, ISLR2, ISM2, ISOC2, IST1, ISX, ISYNA1, ITCH, ITFG2,
ITGA10, ITGA11, ITGA2B, ITGA3, ITGA5, ITGA7, ITGAD, ITGAL, ITGAM, ITGB2, ITGB3BP, ITGB4, ITGB5, ITGB7, ITIH1, ITIH4, ITIH5, ITIH6, ITK, ITM2C, ITPA, ITPR1, ITPR2, ITPRIP, ITSN2,
IVD, IVNS1ABP, IWS1, IYD, JAG1, JAK1, JAKMIP1, JAKMIP3, JARID2, JCAD, JDP2, JMJD4, JMJD7, JOSD1, JOSD2, JPH2, JPH4, JRK, JRKL, JSRP1, JUP, KALRN, KANK2, KANSL3, KASH5,
KAT2A, KAT6B, KAT8, KATNB1, KAZALD1, KBTBD11, KBTBD6, KCNA1, KCNA2, KCNAB2, KCNB1, KCNC2, KCNC4, KCND1, KCND3, KCNE4, KCNG2, KCNG4, KCNH1, KCNH3, KCNH7, KCNIP3, KCNJ10, KCNJ11, KCNJ12,
KCNJ14, KCNJ3, KCNK1, KCNK10, KCNK12, KCNK15, KCNK16, KCNK2, KCNK3, KCNK7, KCNK9, KCNMA1, KCNN1, KCNN2, KCNN3, KCNN4, KCNQ1, KCNQ2, KCNQ3, KCNQ4, KCNS1, KCNS2, KCNV1, KCP, KCTD1,
KCTD13, KCTD15, KCTD17, KCTD19, KCTD2, KCTD9, KDELR3, KDM1A, KDM2B, KDM3A, KDM4B, KDM5C, KEL, KHDC1, KHK, KHNYN, KHSRP, KIAA0040, KIAA0319L, KIAA0513, KIAA0753, KIAA0930, KIAA1217, KIAA1328, KIAA1614,
KIAA1671, KIF12, KIF17, KIF1A, KIF1B, KIF1C, KIF21B, KIF26B, KIF2B, KIF3C, KIF5B, KIF5C, KIF7, KIF9, KIFAP3, KIFC1, KIFC2, KIFC3, KIN, KIRREL1, KIRREL2, KIRREL3, KIT, KIZ, KLC3,
KLC4, KLF11, KLF15, KLF7, KLHDC3, KLHDC4, KLHDC7A, KLHDC7B, KLHDC8A, KLHDC9, KLHL22, KLHL25, KLHL26, KLHL29, KLHL30, KLHL35, KLHL36, KLHL42, KLHL6, KLK1, KLK10, KLK11, KLK12, KLK13, KLK14,
KLK15, KLK2, KLK3, KLK4, KLK6, KLK8, KLK9, KLRG1, KMT2B, KMT2D, KMT2E, KMT5A, KMT5C, KNCN, KNDC1, KNSTRN, KNTC1, KPLCE, KPNA6, KREMEN2, KRIT1, KRT14, KRT16, KRT18, KRT4,
KRT5, KRT6B, KRT7, KRT71, KRT75, KRT79, KRT8, KRT80, KRT82, KRT86, KRTAP10-1, KRTAP10-10, KRTAP10-11, KRTAP10-12, KRTAP10-2, KRTAP10-3, KRTAP10-4, KRTAP10-5, KRTAP10-6, KRTAP10-9, KRTAP12-3, KRTAP13-3, KRTAP3-1, KRTAP5-9, KRTAP9-2,
KRTAP9-8, KRTCAP2, KRTDAP, KSR1, L1CAM, L2HGDH, L3MBTL1, L3MBTL4, LAD1, LAG3, LALBA, LAMA3, LAMA4, LAMA5, LAMB2, LAMB3, LAMC3, LAMTOR4, LAPTM4A, LAPTM5, LARGE1, LARP1, LARP4, LARP6, LARP7,
LARS1, LASP1, LAT, LAT2, LBH, LBHD2, LCAT, LCE1D, LCE3A, LCE3E, LCE6A, LCK, LCN2, LCNL1, LCTL, LDB3, LDHA, LDHB, LDHC, LDLRAD3, LDLRAD4, LDLRAP1, LEAP2, LEF1, LELP1,
LEMD1, LEMD2, LENEP, LEPR, LEPROT, LETM1, LETM2, LFNG, LGALS3BP, LGALS4, LGALS7, LGALS9, LGALSL, LGMN, LGR6, LHCGR, LHFPL4, LHFPL6, LHFPL7, LHPP, LHX1, LHX5, LHX6, LHX9, LIFR,
LIG1, LIG4, LILRA1, LILRA2, LILRB4, LIM2, LIMCH1, LIMD1, LIME1, LIMK2, LIMS1, LIMS2, LIN37, LIN52, LINC02961, LINC03040, LINC03042, LINGO1, LINGO2, LIPA, LIPC, LIPE, LITAF, LLGL2, LMAN1,
LMAN1L, LMAN2L, LMBR1L, LMBRD2, LMCD1, LMF1, LMF2, LMNA, LMNB2, LMNTD1, LMO1, LMO3, LMTK1, LMTK3, LNP1, LOC100505841, LOC101059915, LOC102723971, LOC114841037, LOC400499, LONP1, LOX, LOXHD1, LOXL1, LOXL2,
LOXL3, LPAR1, LPAR3, LPAR5, LPCAT3, LPCAT4, LPIN1, LPO, LRBA, LRCH4, LRCOL1, LRFN1, LRFN2, LRMDA, LRP1, LRP2, LRP3, LRP4, LRP5, LRP5L, LRP8, LRR1, LRRC14, LRRC20, LRRC23,
LRRC3, LRRC31, LRRC32, LRRC34, LRRC36, LRRC3B, LRRC4, LRRC41, LRRC45, LRRC49, LRRC4B, LRRC4C, LRRC55, LRRC61, LRRC71, LRRC73, LRRC75B, LRRC8C, LRRFIP1, LRRFIP2, LRRIQ3, LRRK1, LRRN1, LRRN2, LRTM2,
LRTOMT, LSAMP, LSM1, LSM5, LSM7, LSMEM2, LSP1, LSR, LST1, LTA, LTA4H, LTAP1, LTB4R, LTB4R2, LTBP1, LTBP2, LTBP3, LTBP4, LTBR, LTF, LTO1, LUZP2, LVRN, LY6D, LY6E,
LY6H, LY6K, LYNX1, LYPD3, LYPD4, LYPD5, LYPD6, LYPD6B, LYPLA2, LYRM1, LYZL4, LYZL6, LZTR1, LZTS2, LZTS3, M6PR, MACF1, MACROD1, MACROD2, MACROH2A1, MAD1L1, MADD, MAF1, MAGEA11, MAGEA4,
MAGEC3, MAGED1, MAGED2, MAGI1, MAGI2, MAGOHB, MALL, MAMSTR, MAN1C1, MAN2A2, MAN2B1, MAN2C1, MANEAL, MANF, MAP2K2, MAP3K10, MAP3K11, MAP3K12, MAP3K19, MAP3K3, MAP3K5, MAP3K6, MAP3K9, MAP4, MAP4K1,
MAP4K2, MAP4K4, MAP7, MAP7D1, MAPK10, MAPK15, MAPK3, MAPK8IP1, MAPK8IP3, MAPKAP1, MAPKAPK2, MAPKAPK3, MAPKAPK5, MAPKBP1, MAPRE2, MAPRE3, MAPT, MARCHF11, MARCHF4, MARCHF6, MARCHF8, MARCHF9, MARCKS, MARCO, MARF1,
MARK2, MARK4, MARS1, MARVELD1, MARVELD3, MASP1, MASP2, MAST1, MAST2, MASTL, MATCAP1, MATCAP2, MATK, MATN1, MAU2, MAVS, MB, MBD1, MBD3, MBD5, MBD6, MBOAT7, MC5R, MCC, MCCC1,
MCEMP1, MCF2L, MCFD2, MCM2, MCM3, MCM4, MCM5, MCM7, MCOLN1, MCRIP1, MCRIP2, MCRS1, MCUB, MDC1, MDFI, MDGA1, MDS2, MEA1, MECR, MED12, MED14, MED15, MED16, MED20, MED23
